Organism: Mus musculus
Source: TransmiR v3, ChIP-seq

Level 1: binding at a predicted promoter (1):
mmu-mir-6236

Transcription factor: Mta1 (metastasis associated 1)
